Hypoplastic Left Heart Syndrome
Homo sapiens, Harmonizome dataset HuGE Navigator Gene-Phenotype Associations

A congenital heart disease characterized by abnormal development of the left-sided structures of the heart. (Human Disease Ontology, DOID_9955)

Set type: phenotype
Association: gene-phenotype associations by automated GWAS curation
Measurement: genetic association by text-mining

Genes (12):
BHMT, CCL2, EDN1, FOXP1, GJA1, MTHFR, MTR, MTRR, NKX2-5, NOS3, SHMT1, TCN2
